Organism: Homo sapiens
Source: Gene Ontology annotations
Aspect: biological process
Evidence codes: IC inferred by curator; IDA direct assay; IEA electronic annotation; IMP mutant phenotype; ISS sequence or structural similarity

Genes annotated directly (29):
- KAT7 (lysine acetyltransferase 7): involved in, IEA
- ZNF16 (zinc finger protein 16): involved in, IMP PMID:16628192
- ACVR1B (activin A receptor type 1B): involved in, IDA PMID:9032295
- FOXO3 (forkhead box O3): acts upstream of or within, IDA PMID:14734530
- ETS1 (ETS proto-oncogene 1, transcription factor): involved in, IDA PMID:8620536
- HSPA1A (heat shock protein family A (Hsp70) member 1A): involved in, IMP (has input GATA1; occurs in nucleus) PMID:17167422; IEA
- INHBA (inhibin subunit beta A): involved in, IDA PMID:9032295
- HMGB2 (high mobility group box 2): involved in, IMP PMID:19965638
- RHEX (regulator of hemoglobinization and erythroid cell expansion): involved in, IMP PMID:25092874
- GATA1 (GATA binding protein 1): involved in, IMP (occurs in nucleus) PMID:17167422
- STAT1 (signal transducer and activator of transcription 1): involved in, IMP PMID:28283061
- HIF1A (hypoxia inducible factor 1 subunit alpha): involved in, IC PMID:1448077
- ARNT (aryl hydrocarbon receptor nuclear translocator): involved in, IC PMID:1448077
- MIR222 (microRNA 222): involved in, IDA PMID:16330772
- ISG15 (ISG15 ubiquitin like modifier): involved in, IEA
- MAPK14 (mitogen-activated protein kinase 14): involved in, IMP PMID:23483889
- STAT3 (signal transducer and activator of transcription 3): involved in, IMP PMID:28283061
- MIMS2 (mitochondrial inner membrane structural 2): involved in, IMP PMID:26968549
- GLUL (glutamate-ammonia ligase): involved in, ISS
- MIR221 (microRNA 221): involved in, IDA PMID:16330772
- PRMT1 (protein arginine methyltransferase 1): involved in, IMP PMID:23483889
- TAL1 (TAL bHLH transcription factor 1, erythroid differentiation factor): involved in, IDA PMID:20028976; ISS; IEA
- KDM1A (lysine demethylase 1A): involved in, IEA
- HSPA1B (heat shock protein family A (Hsp70) member 1B): involved in, IMP PMID:17167422; IEA
- MED1 (mediator complex subunit 1): involved in, IMP PMID:24245781
- ANKRD54 (ankyrin repeat domain 54): involved in, ISS
- MIR486-1 (microRNA 486-1): involved in, IMP PMID:25857263
- ACVR2A (activin A receptor type 2A): involved in, IDA PMID:9032295
- STAT5B (signal transducer and activator of transcription 5B): involved in, IDA PMID:20702587

Genes annotated directly: involved in, ISS; IEA (4):
BRD1 PRKDC NCKAP1L ABCB10

Shown not to apply (1):
- MAPK11 (mitogen-activated protein kinase 11): involved in, IMP PMID:23483889

GO term: positive regulation of erythrocyte differentiation
Any process that activates or increases the frequency, rate or extent of erythrocyte differentiation.
Identifier: GO:0045648
Synonyms: positive regulation of RBC differentiation; positive regulation of red blood cell differentiation; up regulation of erythrocyte differentiation; up-regulation of erythrocyte differentiation; upregulation of erythrocyte differentiation
Parent terms: is a positive regulation of myeloid cell differentiation; is a regulation of erythrocyte differentiation
Regulates: positively regulates erythrocyte differentiation
